tRNA wobble uridine modification
Homo sapiens, Harmonizome dataset GO Biological Process Annotations 2023

The process in which a uridine in position 34 of a tRNA is post-transcriptionally modified. (Gene Ontology, GO_0002098)

Link: http://amigo.geneontology.org/amigo/term/GO_0002098
Set type: biological process
Association: gene-biological process associations from curated gene annotations
Measurement: association by literature curation

Genes (16):
- ELP4 (elongator acetyltransferase complex subunit 4)
- URM1 (ubiquitin related modifier 1)
- GTPBP3 (GTP binding protein 3, mitochondrial)
- TRMU (tRNA mitochondrial 2-thiouridylase)
- ALKBH8 (alkB homolog 8, tRNA methyltransferase)
- TRMT9B (tRNA methyltransferase 9B (putative))
- ELP2 (elongator acetyltransferase complex subunit 2)
- MTO1 (mitochondrial tRNA translation optimization 1)
- ELP3 (elongator acetyltransferase complex subunit 3)
- DPH3 (diphthamide biosynthesis 3)
- ELP1 (elongator acetyltransferase complex subunit 1)
- ELP5 (elongator acetyltransferase complex subunit 5)
- CTU1 (cytosolic thiouridylase subunit 1)
- ELP6 (elongator acetyltransferase complex subunit 6)
- CTU2 (cytosolic thiouridylase subunit 2)
- MOCS3 (molybdenum cofactor synthesis 3)
